Organism: Homo sapiens
Source: miEAA, GO Annotations indirect mature

microRNAs (4):
hsa-miR-200c-3p, hsa-miR-21-5p, hsa-miR-451a, hsa-miR-93-5p

microRNA set: negative regulation of creatine transmembrane transporter activity (GO:1905408)
